Organism: Schizosaccharomyces pombe
Source: Gene Ontology annotations
Aspect: biological process
Evidence codes: IBA biological aspect of ancestor; IEA electronic annotation

Genes annotated directly (3):
- vma7 (V-type ATPase V1 subunit F): involved in, IEA
- fsf1 (sideroflexin Fsf1): involved in, IEA
- cta3 (P-type calcium transport ATPase Cta3): involved in, IBA

Further genes annotated to more specific terms (122):
mnr2, pkd2, pdt1, mme1, gdt2, vma11, vma6, vma5, mmt1, rip1, pcl1, SPOM_SPAC2F3.18C, atp6, SPOM_SPAC977.14C, qcr2, vma13, cox1, atp18, vma8, fet4, vht1, SPOM_SPBC19C7.11, ctr4, atm1, ght5,
cox2, kha1, vma3, cox8, vcx1, SPOM_SPBC887.02, fip1, pma2, tim11, trk1, SPOM_SPBC1703.13C, SPOM_SPAC24H6.13, frp1, zhf1, str3, gdt1, vma10, fex1, trk2, fex2, por1, mfc1, hmt1, abc3, sul2,
sul1, vph1, ght1, vma9, atp2, qcr10, bxi1, cox6, vhc1, cox12, vma16, atp4, ctr6, SPOM_SPBC27B12.12C, fio1, vma4, osr2, meu29, rsn1, msy2, yam8, zrg17, SPOM_SPAC3A12.06C, cox13, SPOM_SPCC18.02,
cis4, zip2, cox7, cyt1, nic1, zrt1, atp9, SPOM_SPAC2G11.09, cch1, cox9, msy1, pmc1, cob1, trp1322, sst1, ght4, SPOM_SPAC23H3.12C, sod22, qcr7, pma1, SPOM_SPAC4G8.08, zip3, SPOM_SPAC1B3.15C, SPOM_SPAC15A10.06, mam301,
SPOM_SPBC1652.02, cox4, qcr6, ccc2, cox5, SPOM_SPCC1672.11C, mrs2, nhe1, mrs3, ght2, atp7, vma2, ght3, pmr1, atp8, ght6, atp1, cox3, atp20, ctr5, vma1, ght8

GO term: monoatomic ion transmembrane transport
A process in which a monoatomic ion is transported across a membrane. Monatomic ions (also called simple ions) are ions consisting of exactly one atom.
Identifier: GO:0034220
Synonyms: ion membrane transport; transmembrane ion transport
Parent terms: is a monoatomic ion transport; is a transmembrane transport
Child terms with annotated genes: monoatomic cation transmembrane transport (117); monoatomic anion transmembrane transport (8)
